Gene set: hsa-miR-610
Species: Homo sapiens
Database: Harmonizome dataset TargetScan Predicted Conserved microRNA Targets
Description: microRNA 610. microRNAs (miRNAs) are short (20-24 nt) non-coding RNAs that are involved in post-transcriptional regulation of gene expression in multicellular organisms by affecting both the stability and translation of mRNAs. miRNAs are transcribed by RNA polymerase II as part of capped and polyadenylated primary transcripts (pri-miRNAs) that can be either protein-coding or non-coding. The primary transcript is cleaved by the Drosha ribonuclease III enzyme to produce an approximately 70-nt stem-loop precursor miRNA (pre-miRNA), which is further cleaved by the cytoplasmic Dicer ribonuclease to generate the mature miRNA and antisense miRNA star (miRNA*) products. The mature miRNA is incorporated into a RNA-induced silencing complex (RISC), which recognizes target mRNAs through imperfect base pairing with the miRNA and most commonly results in translational inhibition or destabilization of the target mRNA. The RefSeq represents the predicted microRNA stem-loop. [provided by RefSeq, Sep 2009] (NCBI Entrez Gene Database, 693195)
Link: http://www.targetscan.org/cgi-bin/targetscan/vert_70/targetscan.cgi?mirg=hsa-miR-610
Set type: microRNA
Association: target gene-microRNA associations predicted using conserved miRNA seed sequences
Measurement: association by computational motif search

Genes (165):
NECAB1, ZNF300, ACSM5, CCDC178, PIP5KL1, TMEM98, PUS7, KCNIP4, ACOT13, TAFAZZIN, RIOK3, FNDC3B, COL4A5, MPI, UBE2D1, FEN1, LYPD6B, PCARE, ZBTB46, NRIP3, MMP24, BTBD3, EEA1, LGI2, DNAJC10,
SMAD7, NIPA2, TMEM144, ELOVL5, MAP9, CDSN, MEF2A, LNPEP, UGDH, CDC20B, IRAG1, ATF5, PLEKHA1, SLC6A20, CREG2, EGR2, GNA13, ERAL1, SPATA6, RNF220, PTPRD, LYST, PALLD, SLC30A8, UNKL,
RGS7BP, ROBO2, HDGF, PRXL2B, ARL3, TMPO, FGF14, IGLON5, KLF12, TBL1X, RIMS4, GAB1, ZNF200, RPRD1A, RNF10, LINC02915, DNAJB14, TM9SF3, MN1, AFAP1L1, BCLAF1, PIP4P2, PAN3, LUZP2, DIO1,
ARHGAP11A, IPMK, TSPAN33, UBE2E3, CIT, HOXB6, GJA3, CASZ1, RHOQ, PEA15, SMURF1, PCNP, ZFAND3, HIC1, TIMP3, HOXD13, FBXL3, SAYSD1, ANGEL1, PPIA, SGK1, SOX13, DHX35, GPATCH8, HOXC5,
NIPA1, VPS41, ZNF503, SCAI, EGFLAM, SLC1A4, SYVN1, SCD, PFN2, RIOX2, SLTM, LGALSL, BCL2L2, COG5, LIN54, FYRD1, SIN3A, ITPR2, TNS3, PCDH17, RAB3B, SLC8A1, DICER1, ZBTB44, PCDH11Y,
TMEM106B, MLLT6, C3orf70, TAFA5, LRP6, ANKRD44, RAP2B, TOR1AIP2, ZNF618, BRWD3, TTC39C, CREB5, NPAS3, PGM2L1, JAK1, KIAA1549L, KSR2, TTL, PHIP, PAQR5, SF3B3, MYLK3, NSD1, APOOL, SORBS1,
TNRC6B, ANKRD52, FRAS1, PDPR, ZNF81, CLYBL, JADE2, HIPK2, CTC1, RIMKLA, APPBP2, ABL2, WASF2, DNAJC21, AGPS
